increased urine microglobulin level
Mus musculus, Mouse Genome Informatics, Mammalian Phenotype annotations of single-gene genotypes

greater than the normal amount of any globulin (or any fragment of a globulin) of low molecular weight in the urine

Identifier: MP:0011555
Synonyms: microglobulinuria
Parent terms: is a increased urine protein level
Child terms with annotated genes: increased urine beta2-microglobulin level (2)

Genes whose perturbation gives this phenotype (1):
- Lrp2 (low density lipoprotein receptor-related protein 2): Lrp2<tm1Her>/Lrp2<tm1Her> PMID:10514418

Further genes annotated to more specific terms (2):
- Clcn5 (chloride channel, voltage-sensitive 5)
- Gprc6a (G protein-coupled receptor, family C, group 6, member A)
